NKIRAS1 (Homo sapiens): relations recorded in curated interaction databases

NKIRAS1 interacts with ACVR1 (BIND/HPRD) [PMID 15761153]; APEX1 (BioGRID) [PMID 28986522]; APP (BioGRID) [PMID 21832049]; ARL4C (IntAct/BioGRID) [PMID 28514442, 33961781]; BMPR1B (BIND/HPRD) [PMID 15761153]; CBLN4 (IntAct/BioGRID) [PMID 28514442, 33961781]; CCT8L2 (BioGRID) [PMID 33961781]; HNF4A (BIND) [PMID 14988562]; HSPD1 (IntAct/BioGRID) [PMID 30021884]; LCN9 (BioGRID) [PMID 33961781]; MAGT1 (BioGRID) [PMID 33961781]; NAA30 (BioGRID) [PMID 33961781]; NFKBIA (BIND/HPRD) [PMID 10657303]; NFKBIB (BioGRID/HPRD) [PMID 10657303, 12672800]; PAEP (BioGRID) [PMID 33961781]; SLAMF1 (IntAct/BioGRID) [PMID 28514442]; SMURF2 (BIND/HPRD) [PMID 15761153]; TGFBR1 (BIND/HPRD) [PMID 15761153]; XRCC2 (IntAct/BioGRID) [PMID 21988832].